pharyngeal gland
Homo sapiens, Harmonizome dataset TISSUES Text-mining Tissue Protein Expression Evidence Scores

Racemose mucous glands beneath the mucous membrane of the pharynx. (BRENDA Tissue and Enzyme Source Ontology, BTO_0004849)

Set type: tissue
Association: protein-tissue associations from automated text-mining of biomedical literature
Measurement: association by text-mining

Genes (18):
GCM2, HOXA3, XCL1, KLHL2, FBLN1, FOXN1, WAPL, PGM1, ENG, RALA, P4HB, FGF8, TBX1, KRT19, SPARC, KRT14, CSN1S1, NOTCH1
